microRNA set: IFIT2
Species: Homo sapiens
Database: miEAA, NPInter mature

microRNAs (17):
- hsa-miR-1264
- hsa-miR-141-3p
- hsa-miR-216a-3p
- hsa-miR-218-1-3p
- hsa-miR-221-3p
- hsa-miR-222-3p
- hsa-miR-3146
- hsa-miR-345-5p
- hsa-miR-4276
- hsa-miR-466
- hsa-miR-571
- hsa-miR-574-3p
- hsa-miR-578
- hsa-miR-644a
- hsa-miR-645
- hsa-miR-659-3p
- hsa-miR-759
